Relations of Homo sapiens GLE1 in curated interaction databases, through Pathway Commons

GLE1 interacts with ABT1 (BioGRID) [PMID 33961781]; ADARB1 (BioGRID) [PMID 33961781]; AGO2 (BioGRID) [PMID 29395067]; AIP (BioGRID) [PMID 29395067]; ASB3 (IntAct) [PMID 32814053]; ATP5IF1 (IntAct) [PMID 32814053]; BATF (IntAct) [PMID 32814053]; BCLAF1 (BioGRID) [PMID 32460013]; BEX3 (IntAct) [PMID 32814053]; BRIX1 (BioGRID) [PMID 32460013]; C18orf54 (IntAct) [PMID 32814053]; CACYBP (BioGRID) [PMID 29395067]; CARNMT1 (IntAct/BioGRID) [PMID 26186194, 28514442, 33961781]; CCDC8 (BioGRID) [PMID 24711643]; CCNC (IntAct) [PMID 32814053]; CDC5L (BioGRID) [PMID 32460013]; CEP70 (IntAct) [PMID 32814053]; CFAP184 (BioGRID) [PMID 33961781]; CFTR (IntAct) [PMID 36012204]; CLCN7 (IntAct) [PMID 32814053]; COPS3 (IntAct) [PMID 32814053]; CPEB4 (BioGRID) [PMID 29395067]; CTIF (BioGRID) [PMID 29395067]; DAXX (IntAct) [PMID 32814053]; DCPS (BioGRID) [PMID 29478914].
GLE1 interacts with DDX19B (BioGRID) [PMID 29395067]; DNAJA1 (BioGRID) [PMID 29395067]; DNAJA2 (BioGRID) [PMID 29395067]; DUSP16 (BioGRID) [PMID 33961781]; DYNC1H1 (BioGRID) [PMID 32460013]; EIF3F (IntAct/BioGRID) [PMID 18724935, 24243016]; ELAVL1 (BioGRID) [PMID 19322201]; EMD (BioGRID) [PMID 34079125]; EPRS1 (BioGRID) [PMID 32460013]; EXOC6 (IntAct) [PMID 32814053]; FAM120C (BioGRID) [PMID 29395067]; FAM3B (IntAct) [PMID 32814053]; FAM9A (IntAct) [PMID 32814053]; FANCG (IntAct) [PMID 32814053]; FGF13 (BioGRID) [PMID 33961781]; FGFBP1 (BioGRID) [PMID 33961781]; FKBP4 (BioGRID) [PMID 29395067]; FMR1 (BioGRID) [PMID 29395067]; FUBP3 (BioGRID) [PMID 29395067]; FXR1 (BioGRID) [PMID 29395067]; FXR2 (BioGRID) [PMID 29395067]; FYN (IntAct) [PMID 32814053]; FYTTD1 (BioGRID) [PMID 32460013]; GKN1 (IntAct) [PMID 32814053]; GPR182 (BioGRID) [PMID 33961781].
GLE1 interacts with H1-1 (IntAct/BioGRID) [PMID 26186194, 28514442, 33961781]; H1-2 (BioGRID) [PMID 33961781]; H1-3 (BioGRID) [PMID 33961781]; H1-4 (IntAct/BioGRID) [PMID 28514442, 33961781]; H1-5 (BioGRID) [PMID 33961781]; H1-8 (BioGRID) [PMID 33961781]; H2AB2 (BioGRID) [PMID 33961781]; H2AB3 (BioGRID) [PMID 33961781]; H2AP (IntAct) [PMID 32814053]; HEATR3 (BioGRID) [PMID 33961781]; HNRNPCL2 (BioGRID) [PMID 33961781]; HSD3B2 (IntAct) [PMID 32814053]; IARS1 (BioGRID) [PMID 32460013]; IER2 (IntAct/BioGRID) [PMID 26186194, 28514442, 33961781]; IFI16 (BioGRID) [PMID 25693804]; IFT20 (IntAct) [PMID 32814053]; IGF2BP2 (BioGRID) [PMID 29395067]; IL17B (BioGRID) [PMID 33961781]; ILF3 (BioGRID) [PMID 33961781]; ING5 (IntAct) [PMID 32814053]; KHDRBS1 (BioGRID) [PMID 32460013]; KLHL20 (IntAct) [PMID 32814053]; KPNB1 (IntAct/BioGRID) [PMID 26496610]; KRT10 (BioGRID) [PMID 14645504]; KTN1 (IntAct) [PMID 24243016].
GLE1 interacts with LARP1 (BioGRID) [PMID 32460013]; LARS1 (BioGRID) [PMID 32460013]; LHX8 (IntAct) [PMID 32814053]; LIN28A (BioGRID) [PMID 33961781]; LIN28B (BioGRID) [PMID 33961781]; LLPH (BioGRID) [PMID 33961781]; LMBR1L (BioGRID) [PMID 31073040]; LYAR (BioGRID) [PMID 33961781]; MAGEB18 (IntAct) [PMID 32814053]; MAGEC2 (IntAct) [PMID 32814053]; MAOB (IntAct) [PMID 32814053]; MEX3B (BioGRID) [PMID 29395067]; MEX3C (BioGRID) [PMID 26471122]; MKRN2 (BioGRID) [PMID 29395067, 32460013]; MOV10 (BioGRID) [PMID 29395067]; MST1R (IntAct/BioGRID) [PMID 35384245]; MTF2 (IntAct) [PMID 32814053]; MYBBP1A (BioGRID) [PMID 33961781]; MYC (BioGRID) [PMID 35013218]; NDUFS3 (BioGRID) [PMID 29395067]; NEBL (IntAct) [PMID 32814053]; NEIL1 (BioGRID) [PMID 33961781]; NFE2 (IntAct) [PMID 32814053]; NOD1 (IntAct) [PMID 32814053]; NPM3 (BioGRID) [PMID 33961781].
GLE1 interacts with NUDCD3 (BioGRID) [PMID 29395067]; NUP107 (IntAct/BioGRID) [PMID 26496610]; NUP133 (BioGRID) [PMID 29395067]; NUP153 (IntAct/BioGRID) [PMID 26496610]; NUP155 (IntAct/BioGRID/HPRD) [PMID 14645504, 16000379, 24243016, 29899397, 34079125]; NUP214 (BioGRID) [PMID 29395067]; NUP35 (BioGRID) [PMID 24927568, 32344865]; NUP42 (BioGRID/HPRD) [PMID 16000379, 29395067, 29899397, 32460013, 33961781]; NUP54 (BioGRID) [PMID 29395067]; NUP58 (BioGRID) [PMID 29395067]; NUP62 (BioGRID) [PMID 29395067]; NUP88 (BioGRID) [PMID 29395067]; NUP98 (BioGRID) [PMID 29395067]; NXF1 (IntAct/BioGRID) [PMID 28514442, 29395067, 33961781]; NXF2 (IntAct/BioGRID) [PMID 28514442, 33961781]; NXF2B (IntAct/BioGRID) [PMID 28514442, 33961781]; NXT1 (BioGRID) [PMID 33961781]; NXT2 (BioGRID) [PMID 33961781]; OCIAD1 (BioGRID) [PMID 29395067]; ODAD3 (IntAct) [PMID 32814053]; OTUB1 (IntAct) [PMID 32814053]; OTUD4 (BioGRID) [PMID 29395067]; PABPC1 (BioGRID) [PMID 32460013]; PABPC4 (BioGRID) [PMID 32460013]; PABPN1 (BioGRID) [PMID 32460013].
GLE1 interacts with PCDHGC3 (IntAct) [PMID 32814053]; PDS5A (IntAct) [PMID 32814053]; PEX19 (BioGRID) [PMID 29395067]; PIAS1 (IntAct) [PMID 32814053]; PNMA8A (BioGRID) [PMID 33961781]; POM121C (BioGRID) [PMID 29395067]; PRKN (BioGRID) [PMID 25316086]; PRKRA (BioGRID) [PMID 33961781]; PRPF19 (BioGRID) [PMID 32460013]; PUM1 (BioGRID) [PMID 29395067]; R3HDM2 (BioGRID) [PMID 29395067]; RAB7A (BioGRID) [PMID 34432599]; RAE1 (BioGRID) [PMID 29395067, 32460013]; RAN (BioGRID) [PMID 35271311]; RASSF1 (IntAct) [PMID 32814053]; REX1BD (IntAct) [PMID 32814053]; REXO4 (BioGRID) [PMID 33961781]; RGS17 (IntAct) [PMID 32814053]; RNF183 (IntAct) [PMID 32814053]; RNF2 (BioGRID) [PMID 24457600]; RNF34 (IntAct) [PMID 32814053]; RNF4 (BioGRID) [PMID 29180619]; RPL11 (BioGRID) [PMID 33961781]; RPL13 (BioGRID) [PMID 33961781]; RPL19 (BioGRID) [PMID 33961781].
GLE1 interacts with RPL3 (BioGRID) [PMID 33961781]; RPL36 (BioGRID) [PMID 33961781]; RPL7A (BioGRID) [PMID 33961781]; RPLP0 (BioGRID) [PMID 33961781]; RPS10 (BioGRID) [PMID 33961781]; RPS19 (BioGRID) [PMID 33961781]; RPS3 (BioGRID) [PMID 33961781]; RPS3A (BioGRID) [PMID 33961781]; RPS6 (BioGRID) [PMID 33961781]; RRS1 (IntAct/BioGRID) [PMID 28514442, 33961781]; S100A2 (BioGRID) [PMID 33961781]; S100A6 (BioGRID) [PMID 33961781]; SEC61B (BioGRID) [PMID 34079125]; SEH1L (IntAct/BioGRID) [PMID 26496610]; SKIC8 (IntAct) [PMID 32814053]; SLC30A9 (BioGRID) [PMID 29395067]; SMARCB1 (IntAct) [PMID 32814053]; SNAP91 (IntAct) [PMID 32814053]; SPRED2 (IntAct) [PMID 32814053]; SRP14 (BioGRID) [PMID 33961781]; SRSF4 (BioGRID) [PMID 33961781]; SRSF5 (BioGRID) [PMID 33961781]; STUB1 (IntAct) [PMID 32814053]; STX11 (IntAct) [PMID 32814053]; SUGT1 (BioGRID) [PMID 29395067].
GLE1 interacts with SURF6 (BioGRID) [PMID 33961781]; TDRD3 (BioGRID) [PMID 29395067]; TERF1 (IntAct) [PMID 32814053]; TEX35 (IntAct) [PMID 32814053]; THRAP3 (BioGRID) [PMID 32460013]; TIMM8A (IntAct) [PMID 32814053]; TOP2A (BioGRID) [PMID 32460013]; TRIM69 (IntAct) [PMID 32814053]; TSNAX (IntAct) [PMID 32814053]; TTC1 (BioGRID) [PMID 29395067]; TTC4 (BioGRID) [PMID 29395067]; UBE2I (IntAct/BioGRID) [PMID 26496610]; UNK (BioGRID) [PMID 29395067]; UTP23 (BioGRID) [PMID 33961781]; UXT (BioGRID) [PMID 14645504]; VAMP4 (IntAct) [PMID 32814053]; YBX2 (BioGRID) [PMID 33961781]; YTHDF2 (BioGRID) [PMID 29395067]; YTHDF3 (BioGRID) [PMID 29395067]; ZBTB47 (BioGRID) [PMID 33961781]; ZC3H11A (BioGRID) [PMID 32460013]; ZC3H14 (BioGRID) [PMID 32460013]; ZC3H7A (BioGRID) [PMID 29395067, 30995489]; ZC3HAV1 (BioGRID) [PMID 29395067]; ZFP36 (BioGRID) [PMID 29395067].
GLE1 interacts with ZKSCAN5 (IntAct) [PMID 32814053]; ZNF346 (BioGRID) [PMID 33961781]; ZNF366 (IntAct) [PMID 32814053]; ZNF48 (BioGRID) [PMID 33961781]; ZNF57 (IntAct) [PMID 32814053].
GLE1 is in a complex with AAAS (IntAct) [PMID 12791264, 14681455, 23090414, 24315095, 26416747, 27016207 and 3 more]; AHCTF1 (IntAct) [PMID 12791264, 14681455, 23090414, 24315095, 26416747, 27016207 and 3 more]; NDC1 (IntAct) [PMID 12791264, 14681455, 23090414, 24315095, 26416747, 27016207 and 3 more]; NUP107 (IntAct) [PMID 12791264, 14681455, 23090414, 24315095, 26416747, 27016207 and 3 more]; NUP133 (IntAct) [PMID 12791264, 14681455, 23090414, 24315095, 26416747, 27016207 and 3 more]; NUP153 (IntAct) [PMID 12791264, 14681455, 23090414, 24315095, 26416747, 27016207 and 3 more]; NUP155 (IntAct/CORUM) [PMID 12791264, 14681455, 16000379, 23090414, 24315095, 26416747 and 4 more]; NUP160 (IntAct) [PMID 12791264, 14681455, 23090414, 24315095, 26416747, 27016207 and 3 more]; NUP188 (IntAct) [PMID 12791264, 14681455, 23090414, 24315095, 26416747, 27016207 and 3 more]; NUP205 (IntAct) [PMID 12791264, 14681455, 23090414, 24315095, 26416747, 27016207 and 3 more]; NUP210 (IntAct) [PMID 12791264, 14681455, 23090414, 24315095, 26416747, 27016207 and 3 more]; NUP214 (IntAct) [PMID 12791264, 14681455, 23090414, 24315095, 26416747, 27016207 and 3 more]; NUP35 (IntAct) [PMID 12791264, 14681455, 23090414, 24315095, 26416747, 27016207 and 3 more]; NUP37 (IntAct) [PMID 12791264, 14681455, 23090414, 24315095, 26416747, 27016207 and 3 more]; NUP42 (IntAct/CORUM) [PMID 12791264, 14681455, 16000379, 23090414, 24315095, 26416747 and 4 more]; NUP43 (IntAct) [PMID 12791264, 14681455, 23090414, 24315095, 26416747, 27016207 and 3 more]; NUP50 (IntAct) [PMID 12791264, 14681455, 23090414, 24315095, 26416747, 27016207 and 3 more]; NUP54 (IntAct) [PMID 12791264, 14681455, 23090414, 24315095, 26416747, 27016207 and 3 more]; NUP58 (IntAct) [PMID 12791264, 14681455, 23090414, 24315095, 26416747, 27016207 and 3 more]; NUP62 (IntAct) [PMID 12791264, 14681455, 23090414, 24315095, 26416747, 27016207 and 3 more]; NUP85 (IntAct) [PMID 12791264, 14681455, 23090414, 24315095, 26416747, 27016207 and 3 more]; NUP88 (IntAct) [PMID 12791264, 14681455, 23090414, 24315095, 26416747, 27016207 and 3 more]; NUP93 (IntAct) [PMID 12791264, 14681455, 23090414, 24315095, 26416747, 27016207 and 3 more]; POM121 (IntAct) [PMID 12791264, 14681455, 23090414, 24315095, 26416747, 27016207 and 3 more]; RAE1 (IntAct) [PMID 12791264, 14681455, 23090414, 24315095, 26416747, 27016207 and 3 more].
GLE1 is in a complex with RANBP2 (IntAct) [PMID 12791264, 14681455, 23090414, 24315095, 26416747, 27016207 and 3 more]; SEC13 (IntAct) [PMID 12791264, 14681455, 23090414, 24315095, 26416747, 27016207 and 3 more]; SEH1L (IntAct) [PMID 12791264, 14681455, 23090414, 24315095, 26416747, 27016207 and 3 more]; TPR (IntAct) [PMID 12791264, 14681455, 23090414, 24315095, 26416747, 27016207 and 3 more].